Organism: Homo sapiens
Source: miEAA, GO Annotations indirect mature

microRNAs (171):
hsa-let-7a-5p, hsa-let-7b-5p, hsa-let-7c-3p, hsa-miR-1-3p, hsa-miR-103a-3p, hsa-miR-105-5p, hsa-miR-1179, hsa-miR-1207-5p, hsa-miR-122b-3p, hsa-miR-1233-5p, hsa-miR-1234-3p, hsa-miR-124-3p, hsa-miR-1252-3p, hsa-miR-125b-5p, hsa-miR-1264, hsa-miR-1271-3p, hsa-miR-1273h-5p, hsa-miR-128-3p, hsa-miR-129-5p, hsa-miR-130a-3p, hsa-miR-130b-3p, hsa-miR-136-3p, hsa-miR-136-5p, hsa-miR-139-3p, hsa-miR-140-5p,
hsa-miR-143-3p, hsa-miR-145-5p, hsa-miR-146b-5p, hsa-miR-148b-3p, hsa-miR-149-3p, hsa-miR-181a-5p, hsa-miR-181b-5p, hsa-miR-1827, hsa-miR-183-5p, hsa-miR-186-5p, hsa-miR-18a-3p, hsa-miR-1910-3p, hsa-miR-192-5p, hsa-miR-197-3p, hsa-miR-199a-3p, hsa-miR-199b-3p, hsa-miR-19b-1-5p, hsa-miR-21-3p, hsa-miR-21-5p, hsa-miR-210-3p, hsa-miR-212-3p, hsa-miR-215-5p, hsa-miR-218-5p, hsa-miR-221-3p, hsa-miR-222-5p,
hsa-miR-2276-3p, hsa-miR-23b-3p, hsa-miR-2467-3p, hsa-miR-25-3p, hsa-miR-26b-5p, hsa-miR-298, hsa-miR-29b-3p, hsa-miR-30b-3p, hsa-miR-30b-5p, hsa-miR-3129-5p, hsa-miR-3153, hsa-miR-3158-5p, hsa-miR-32-5p, hsa-miR-320e, hsa-miR-335-3p, hsa-miR-339-5p, hsa-miR-34a-5p, hsa-miR-34c-5p, hsa-miR-3612, hsa-miR-363-3p, hsa-miR-3662, hsa-miR-367-3p, hsa-miR-3689a-3p, hsa-miR-3689b-3p, hsa-miR-3689c,
hsa-miR-3689d, hsa-miR-369-3p, hsa-miR-376a-5p, hsa-miR-378a-3p, hsa-miR-3936, hsa-miR-421, hsa-miR-4270, hsa-miR-4310, hsa-miR-4418, hsa-miR-4441, hsa-miR-4528, hsa-miR-455-3p, hsa-miR-455-5p, hsa-miR-4666b, hsa-miR-4668-5p, hsa-miR-4672, hsa-miR-4698, hsa-miR-4719, hsa-miR-4721, hsa-miR-4728-5p, hsa-miR-4738-5p, hsa-miR-4760-3p, hsa-miR-4760-5p, hsa-miR-4761-3p, hsa-miR-4763-3p,
hsa-miR-4772-3p, hsa-miR-4789-5p, hsa-miR-483-5p, hsa-miR-492, hsa-miR-505-3p, hsa-miR-5088-5p, hsa-miR-509-3-5p, hsa-miR-509-5p, hsa-miR-539-5p, hsa-miR-544a, hsa-miR-548ae-3p, hsa-miR-548ah-3p, hsa-miR-548aj-3p, hsa-miR-548am-3p, hsa-miR-548aq-3p, hsa-miR-548az-5p, hsa-miR-548j-3p, hsa-miR-548n, hsa-miR-548t-5p, hsa-miR-548x-3p, hsa-miR-550a-3-5p, hsa-miR-550a-5p, hsa-miR-550b-2-5p, hsa-miR-5582-3p, hsa-miR-5681a,
hsa-miR-5692a, hsa-miR-581, hsa-miR-604, hsa-miR-628-5p, hsa-miR-630, hsa-miR-647, hsa-miR-650, hsa-miR-6511a-5p, hsa-miR-664a-3p, hsa-miR-6733-5p, hsa-miR-6735-3p, hsa-miR-6739-5p, hsa-miR-6746-5p, hsa-miR-6754-5p, hsa-miR-6762-3p, hsa-miR-6768-5p, hsa-miR-6778-5p, hsa-miR-6779-5p, hsa-miR-6780a-5p, hsa-miR-6785-5p, hsa-miR-6799-5p, hsa-miR-6808-5p, hsa-miR-6842-3p, hsa-miR-6851-5p, hsa-miR-6883-5p,
hsa-miR-6885-3p, hsa-miR-6893-5p, hsa-miR-6894-5p, hsa-miR-7106-5p, hsa-miR-7107-5p, hsa-miR-7154-3p, hsa-miR-7157-5p, hsa-miR-765, hsa-miR-766-5p, hsa-miR-7844-5p, hsa-miR-7847-3p, hsa-miR-7853-5p, hsa-miR-7854-3p, hsa-miR-8061, hsa-miR-8075, hsa-miR-8485, hsa-miR-9-5p, hsa-miR-92a-3p, hsa-miR-92b-3p, hsa-miR-936, hsa-miR-940

microRNA set: embryonic digestive tract morphogenesis (GO:0048557)
